Organism: Homo sapiens
Source: Enrichr library lncHUB lncRNA Co-Expression
Set type: genes whose expression correlates most with the named gene across public RNA-seq samples
Resource: https://amp.pharm.mssm.edu/lnchub/

Genes (100):
- AGFG2 (ArfGAP with FG repeats 2)
- AKR1B1 (aldo-keto reductase family 1 member B)
- ALKAL2 (ALK and LTK ligand 2)
- AMHR2 (anti-Mullerian hormone receptor type 2)
- AMY1A (amylase alpha 1A)
- AMY1B (amylase alpha 1B)
- AMY1C (amylase alpha 1C)
- AMY2A (amylase alpha 2A)
- AMY2B (amylase alpha 2B)
- AQP12A (aquaporin 12A)
- AQP12B (aquaporin 12B)
- AS3MT (arsenite methyltransferase)
- ASH2L (ASH2 like, histone lysine methyltransferase complex subunit)
- ATP2B3 (ATPase plasma membrane Ca2+ transporting 3)
- BBLN (bublin coiled coil protein)
- BEND2 (BEN domain containing 2)
- BORCS7-ASMT (BORCS7-ASMT readthrough (NMD candidate))
- BPIFA2 (BPI fold containing family A member 2)
- C6orf58 (chromosome 6 open reading frame 58)
- CA6 (carbonic anhydrase 6)
- CEL (carboxyl ester lipase)
- CIROZ (ciliated left-right organizer protein containing ZP-N domains)
- CPA2 (carboxypeptidase A2)
- CST2 (cystatin SA)
- CST4 (cystatin S)
- CST5 (cystatin D)
- CYB5B (cytochrome b5 type B)
- CYP11A1 (cytochrome P450 family 11 subfamily A member 1)
- CYP11B1 (cytochrome P450 family 11 subfamily B member 1)
- CYP21A2 (cytochrome P450 family 21 subfamily A member 2)
- DAND5 (DAN domain BMP antagonist family member 5)
- DBP (D-box binding PAR bZIP transcription factor)
- DEFB114 (defensin beta 114)
- DLK1 (delta like non-canonical Notch ligand 1)
- EDA (ectodysplasin A)
- ETDA (embryonic testis differentiation homolog A)
- ETDB (embryonic testis differentiation homolog B)
- FAM43B (family with sequence similarity 43 member B)
- FDX1 (ferredoxin 1)
- FDXR (ferredoxin reductase)
- FLYWCH2 (FLYWCH family member 2)
- GRAMD1B (GRAM domain containing 1B)
- GSTA3 (glutathione S-transferase alpha 3)
- HIGD2A (HIG1 hypoxia inducible domain family member 2A)
- HTN1 (histatin 1)
- HTN3 (histatin 3)
- ING2 (inhibitor of growth family member 2)
- KCNA4 (potassium voltage-gated channel subfamily A member 4)
- KCNK3 (potassium two pore domain channel subfamily K member 3)
- KLHDC8B (kelch domain containing 8B)
- LONP1 (lon peptidase 1, mitochondrial)
- LPO (lactoperoxidase)
- LRRC73 (leucine rich repeat containing 73)
- MAMSTR (MEF2 activating motif and SAP domain containing transcriptional regulator)
- MAP3K15 (mitogen-activated protein kinase kinase kinase 15)
- MED25 (mediator complex subunit 25)
- MEIS1 (Meis homeobox 1)
- MGARP (mitochondria localized glutamic acid rich protein)
- NDUFC1 (NADH:ubiquinone oxidoreductase subunit C1)
- NPTX2 (neuronal pentraxin 2)
- NR0B1 (nuclear receptor subfamily 0 group B member 1)
- NR5A1 (nuclear receptor subfamily 5 group A member 1)
- PAM (peptidylglycine alpha-amidating monooxygenase)
- PEG3 (paternally expressed 3)
- PIERCE1 (piercer of microtubule wall 1)
- PLA2G1B (phospholipase A2 group IB)
- PLBD2 (phospholipase B domain containing 2)
- PNKP (polynucleotide kinase 3'-phosphatase)
- PNLIPRP1 (pancreatic lipase related protein 1)
- PORCN (porcupine O-acyltransferase)
- PRDX2 (peroxiredoxin 2)
- PRH1 (proline rich protein HaeIII subfamily 1)
- PRH2 (proline rich protein HaeIII subfamily 2)
- PRKACA (protein kinase cAMP-activated catalytic subunit alpha)
- PRR27 (proline rich 27)
- PTOV1 (PTOV1 extended AT-hook containing adaptor protein)
- RBP1 (retinol binding protein 1)
- RTL8B (retrotransposon Gag like 8B)
- SERPINA5 (serpin family A member 5)
- SIMC1 (SUMO interacting motifs containing 1)
- SLC41A3 (solute carrier family 41 member 3)
- SLC8B1 (solute carrier family 8 member B1)
- SMIM10L2A (small integral membrane protein 10 like 2A)
- SMIM10L2B (small integral membrane protein 10 like 2B)
- SMR3A (submaxillary gland androgen regulated protein 3A)
- SMR3B (submaxillary gland androgen regulated protein 3B)
- SOX17 (SRY-box transcription factor 17)
- SRRM3 (serine/arginine repetitive matrix 3)
- STAR (steroidogenic acute regulatory protein)
- STATH (statherin)
- TM7SF2 (transmembrane 7 superfamily member 2)
- TMEM266 (transmembrane protein 266)
- TMEM52 (transmembrane protein 52)
- TRPM5 (transient receptor potential cation channel subfamily M member 5)
- WHRN (whirlin)
- ZDHHC19 (zDHHC palmitoyltransferase 19)
- ZG16B (zymogen granule protein 16B)
- ZNF275 (zinc finger protein 275)
- ZNF467 (zinc finger protein 467)
- ZNF836 (zinc finger protein 836)

Set: LINC01829
